# microtubule anchoring at centrosome

Organism: Gallus gallus
Source: Gene Ontology annotations
Aspect: biological process
Evidence codes: IBA biological aspect of ancestor; IEA electronic annotation

Any process in which a microtubule is maintained in a specific location in a cell by attachment to a centrosome.

Genes annotated directly (4):
- BBS4 (Bardet-Biedl syndrome 4): involved in, IEA
- MAP1S (microtubule associated protein 1S): involved in, IEA
- NIN (ninein): involved in, IBA; IEA
- PCM1 (pericentriolar material 1): involved in, IEA; IBA

Identifier: GO:0034454
Parent terms: is a microtubule anchoring at microtubule organizing center
